Organism: Homo sapiens
Source: Enrichr library Rare Diseases GeneRIF ARCHS4 Predictions
Set type: genes associated with a disease
Resource: https://www.ncbi.nlm.nih.gov/gene/about-generif

Genes (200):
MGRN1, EHBP1L1, TNK2, FRAT1, AQP9, GAK, ITPK1, TSC22D4, OGFRL1, NFAM1, PACS1, CEACAM3, CTSS, FGR, SEC14L1, LASP1, FKBP8, LRRC25, YPEL3, ARAP3, MTSS2, VASP, SECTM1, SIPA1, MYO1F,
HLA-C, SIGLEC5, MINK1, SIRPA, ZSWIM8, DNAJB2, ARHGEF2, THEMIS2, GAS7, ITPKB, TGFB1, CAMTA2, CXCR1, GLT1D1, MAP3K3, ATG16L2, ACAP3, ZER1, MMP25, DENND5A, SUN2, NBEAL2, RAB5B, PPP1R12C, ALOX5,
NCF1B, SH3BP5L, TCIRG1, RAB35, C5AR1, NCF1, TPCN1, CSF3R, PRKCD, TIMP2, ITM2B, AP5B1, FMNL1, ADD1, GDI1, RASSF2, ARHGAP27, ARHGEF11, PILRA, ATXN7L3, DNAJC5, WDTC1, GMIP, LILRB3, GAA,
MGAT1, TRAPPC14, CXCR2, TAOK2, VSIR, TFEB, WBP2, SNN, SIN3B, FPR2, AC018755.18, CFP, LAMP1, PICALM, OGFR, PITPNM1, TGOLN2, RARA, PACSIN2, NACC2, R3HDM4, PBX2, ADAM8, ARHGEF18, PLEKHM2,
MPEG1, SLC12A9, SPI1, GNB2, ZNF710, SIRPB2, SIRPB1, HCK, MEGF8, GRK2, LILRA1, PREX1, LFNG, STK40, TECPR2, ARL8A, RXRA, TTYH3, SLC45A4, TLR8, PIP5K1C, ARRB2, UPF1, ZC3H7B, HLA-B,
DYSF, MYO9B, RALGDS, XPO6, NDST1, PPP1R18, CDC42BPB, PRKACA, CHST15, NCF2, PHC2, MED25, GRINA, NADK, MAPK8IP3, IQSEC1, CCR1, PTAFR, WAS, CSF2RB, DOK3, TLR2, STAT6, CIC, SPTAN1,
TFE3, CTDSP2, GNAI2, FAM168A, FAM157A, SBNO2, PPP1R9B, PSAP, DDX17, SLC6A6, IGF2R, OSCAR, NCF1C, EFHD2, SBF1, TYK2, USF2, DGCR2, ATN1, PNPLA6, CLIP2, LMTK1, LRP10, ZYX, RAPGEF1,
GNB1, FPR1, SIGLEC9, LRP1, TMEM127, ABR, TLN1, ABTB1, CD300LB, TNFRSF10C, PCDHGC3, ITGAX, ZDHHC18, ARAP1, IL17RA, P2RY13, BTBD2, CTDSP1, PLEKHO2, APOBR, SMAP2, NUCB1, SKI, TLR4, BCL6

Gene set: Caroli disease
